Set: Enteroendocrine cell:Small Intestine
Species: Homo sapiens
Database: Enrichr library CellMarker Augmented 2021
Set type: marker genes of a cell type
Resource: http://biocc.hrbmu.edu.cn/CellMarker/

Genes (42):
- MSC (musculin)
- BEND4 (BEN domain containing 4)
- MADCAM1 (mucosal vascular addressin cell adhesion molecule 1)
- NTF3 (neurotrophin 3)
- GFRA2 (GDNF family receptor alpha 2)
- ACBD4 (acyl-CoA binding domain containing 4)
- ARSI (arylsulfatase family member I)
- METTL1 (methyltransferase 1, tRNA methylguanosine)
- MEI4 (meiotic double-stranded break formation protein 4)
- TOE1 (target of EGR1, exonuclease)
- ASB8 (ankyrin repeat and SOCS box containing 8)
- ISLR (immunoglobulin superfamily containing leucine rich repeat)
- PPP1R18 (protein phosphatase 1 regulatory subunit 18)
- PCDH8 (protocadherin 8)
- PLSCR5 (phospholipid scramblase family member 5)
- TRIM62 (tripartite motif containing 62)
- TRPC3 (transient receptor potential cation channel subfamily C member 3)
- TTLL3 (tubulin tyrosine ligase like 3)
- ACSM1 (acyl-CoA synthetase medium chain family member 1)
- CPZ (carboxypeptidase Z)
- PRDM14 (PR/SET domain 14)
- HOXC11 (homeobox C11)
- RASA1 (RAS p21 protein activator 1)
- APCDD1 (APC down-regulated 1)
- AKR1D1 (aldo-keto reductase family 1 member D1)
- LOX (lysyl oxidase)
- ZNF608 (zinc finger protein 608)
- CPA1 (carboxypeptidase A1)
- POMGNT2 (protein O-linked mannose N-acetylglucosaminyltransferase 2 (beta 1,4-))
- ZBBX (zinc finger B-box domain containing)
- SACS (sacsin molecular chaperone)
- NANOS1 (nanos C2HC-type zinc finger 1)
- FAM162B (family with sequence similarity 162 member B)
- AOX1 (aldehyde oxidase 1)
- DPT (dermatopontin)
- C1QTNF3 (C1q and TNF related 3)
- SHISA3 (shisa family member 3)
- RHBDD1 (rhomboid domain containing 1)
- ELANE (elastase, neutrophil expressed)
- FBXL7 (F-box and leucine rich repeat protein 7)
- SLC36A4 (solute carrier family 36 member 4)
- TRIQK (triple QxxK/R motif containing)
